Organism: Homo sapiens
Source: Enrichr library Rare Diseases AutoRIF ARCHS4 Predictions
Set type: genes associated with a disease
Resource: https://amp.pharm.mssm.edu/geneshot/

Genes (200):
AACS, ADAMTS7, ADCY6, ADGRG1, ADGRL2, AFAP1L1, AFDN, AGRN, AJUBA, AMOTL1, AMOTL2, ANKRD50, ANOS1, APBB2, APP, ARAP3, ARHGEF12, ARHGEF15, ARHGEF17, ARHGEF40, ARVCF, ASAP3, ASCL1, BCAM, BCAR1,
BMP1, BOC, CACHD1, CASKIN2, CCDC8, CD276, CDC42BPB, CDC42EP4, CDH2, CDH3, CELSR1, CELSR2, CEMIP2, CHD7, CHST3, CKB, CNOT12, COL18A1, COL4A1, COL4A2, COL4A5, COL5A2, CTNNA1, CTNND1, DAB2IP,
DAG1, DBN1, DCHS1, DDR1, DENND2B, DLG5, DOCK1, DOCK6, DST, EFNB2, EFS, EPHB4, EXTL3, FADS2, FBLIM1, FBN3, FERMT2, FGFBP3, FGFR1, FIGNL2, FLNB, FOXK1, FRAS1, FZD3, FZD4,
FZD7, GJC1, GPC1, GPC4, GTF2I, HELT, HIP1, HSPG2, HYAL2, IGFBP2, IGSF3, IL17RD, INTS3, IRS1, ITGA7, JAG1, JAG2, JUP, KIAA1671, KIF13A, KIRREL1, LAMA5, LAMB1, LAMB2, LAMC1,
LDLR, LIFR, LIPG, LLGL1, LPP, LRIG1, LRIG3, LRRN1, MCAM, MDFI, MEGF8, MPDZ, MYH10, MYO1B, NCKAP5L, NDST1, NECTIN1, NEO1, NES, NFE2L1, NOTCH3, NXN, NYNRIN, OBSL1, P3H2,
PARD6G, PCDH1, PDGFRB, PHLDB1, PLEKHG3, PLEKHG5, PLXNA1, PLXNB1, PLXNB2, PODXL, PRXL2A, PTGFRN, PTK7, PTPN14, PTPN21, PTPRB, PTPRF, PTPRG, PTPRK, PTPRS, PXDN, QKI, RABGAP1, RBMS2, RCN1,
RCN2, RCOR2, RGMA, RHOBTB3, SACK1H, SALL1, SALL2, SASH1, SBF2, SELENON, SEMA3F, SEMA4C, SEMA5B, SEMA6A, SEPTIN10, SERPINH1, SH3BP4, SH3PXD2B, SLC12A4, SMO, SNX33, SOX13, SOX2, SOX9, SP8,
SPARC, SPTBN1, TANC1, TBC1D16, TEAD1, TEAD2, TENM3, THSD4, TJP1, TLE1, TMEM132A, TNRC18, TNS2, TP53I11, TSPAN9, TTYH1, UNC5B, VANGL2, VGLL4, WDFY3, YAP1, YES1, ZIC3, ZNF219, ZNF532

Gene list: Spondylocostal dysostosis 1
